# cellular calcium ion homeostasis

Organism: Danio rerio
Source: FishEnrichr library Phenotype GeneRIF
Set type: genes linked to the term through PubMed papers that mention both

Genes (10):
- ap1b1 (adaptor related protein complex 1 subunit beta 1)
- atp1a1a.1 (ATPase Na+/K+ transporting subunit alpha 1a, tandem duplicate 1)
- atp1a1a.2 (ATPase Na+/K+ transporting subunit alpha 1a, tandem duplicate 2)
- atp1a1a.5 (ATPase Na+/K+ transporting subunit alpha 1a, tandem duplicate 5)
- enpp1 (ectonucleotide pyrophosphatase/phosphodiesterase 1)
- entpd1 (ectonucleoside triphosphate diphosphohydrolase 1)
- gcm2 (GCM transcription factor 2)
- panx1a (pannexin 1a)
- piezo1 (piezo type mechanosensitive ion channel component 1 (Er blood group))
- trpv6 (transient receptor potential cation channel, subfamily V, member 6)
